Organism: Homo sapiens
Source: MSigDB 2026.2.Hs, GO biological process

Members (81):
- BAG6 (BAG cochaperone 6)
- LAMA5 (laminin subunit alpha 5)
- CDK1 (cyclin dependent kinase 1)
- RPS6KA6 (ribosomal protein S6 kinase A6)
- HDAC2 (histone deacetylase 2)
- MSX1 (msh homeobox 1)
- OSR1 (odd-skipped related transcription factor 1)
- RACK1 (receptor for activated C kinase 1)
- CCSAP (centriole, cilia and spindle associated protein)
- CFL1 (cofilin 1)
- DNTTIP1 (deoxynucleotidyltransferase terminal interacting protein 1)
- RBM19 (RNA binding motif protein 19)
- DDB1 (damage specific DNA binding protein 1)
- SEPTIN7 (septin 7)
- TENM4 (teneurin transmembrane protein 4)
- SFRP2 (secreted frizzled related protein 2)
- CRB2 (crumbs cell polarity complex component 2)
- INO80 (INO80 complex ATPase subunit)
- NLRP5 (NLR family pyrin domain containing 5)
- EHMT1 (euchromatic histone lysine methyltransferase 1)
- POGLUT1 (protein O-glucosyltransferase 1)
- RBX1 (ring-box 1)
- RUVBL2 (RuvB like AAA ATPase 2)
- CUL4A (cullin 4A)
- LAMB1 (laminin subunit beta 1)
- HDAC1 (histone deacetylase 1)
- NR2C2 (nuclear receptor subfamily 2 group C member 2)
- RACGAP1 (Rac GTPase activating protein 1)
- ZZZ3 (zinc finger ZZ-type containing 3)
- MBIP (MAP3K12 binding inhibitory protein 1)
- OTX2 (orthodenticle homeobox 2)
- CUL4B (cullin 4B)
- PADI6 (peptidyl arginine deiminase 6)
- TRIP12 (thyroid hormone receptor interactor 12)
- INSR (insulin receptor)
- NLRP7 (NLR family pyrin domain containing 7)
- WNT1 (Wnt family member 1)
- FOXA2 (forkhead box A2)
- B4GALT5 (beta-1,4-galactosyltransferase 5)
- MIDEAS (mitotic deacetylase associated SANT domain protein)
- INO80C (INO80 complex subunit C)
- DHX36 (DEAH-box helicase 36)
- OOEP (oocyte expressed protein)
- RUVBL1 (RuvB like AAA ATPase 1)
- DCAF13 (DDB1 and CUL4 associated factor 13)
- NLRP2 (NLR family pyrin domain containing 2)
- LAMA3 (laminin subunit alpha 3)
- RAB14 (RAB14, member RAS oncogene family)
- LAMC1 (laminin subunit gamma 1)
- LAMA2 (laminin subunit alpha 2)
- KAT14 (lysine acetyltransferase 14)
- TADA2A (transcriptional adaptor 2A)
- YY1 (YY1 transcription factor)
- WNT3A (Wnt family member 3A)
- SGF29 (SAGA complex associated factor 29)
- TADA3 (transcriptional adaptor 3)
- LHX1 (LIM homeobox 1)
- INO80D (INO80 complex subunit D)
- SCX (scleraxis bHLH transcription factor)
- UTP25 (UTP25 small subunit processome component)
- WNT4 (Wnt family member 4)
- PLCB1 (phospholipase C beta 1)
- TLE6 (TLE family member 6, subcortical maternal complex member)
- KHDC3L (KH domain containing 3 like, subcortical maternal complex member)
- LAMA4 (laminin subunit alpha 4)
- ACTR8 (actin related protein 8)
- TDG (thymine DNA glycosylase)
- LAMA1 (laminin subunit alpha 1)
- NFRKB (nuclear factor related to kappaB binding protein)
- KAT2B (lysine acetyltransferase 2B)
- DR1 (down-regulator of transcription 1)
- NOCT (nocturnin)
- WDR5 (WD repeat domain 5)
- YEATS2 (YEATS domain containing 2)
- ACTL6A (actin like 6A)
- NIPBL (NIPBL cohesin loading factor)
- PAFAH1B1 (platelet activating factor acetylhydrolase 1b regulatory subunit 1)
- WDPCP (WD repeat containing planar cell polarity effector)
- TFPT (TCF3 fusion partner)
- ZBED3 (zinc finger BED-type containing 3)
- SOX17 (SRY-box transcription factor 17)

Gene list: GOBP_REGULATION_OF_EMBRYONIC_DEVELOPMENT
regulation of embryonic development
Exact source: GO:0045995
